Organism: Homo sapiens
Source: ChEA3 tissue library, colon
Content: genes co-expressed with the factor in samples of this tissue

Co-expressed genes (300):
NEMF, CDK13, TRAPPC8, UBE3A, CEP192, PCM1, RGPD8, BDP1, ALMS1, SCAF8, UBR1, NSD1, MGA, ERCC6L2, ZBED6, MAP3K4, ZNF106, RANBP2, USP25, WDFY3, CHD8, RAPGEF6, SOCS5, BPTF, TNPO1,
TRIM33, RIF1, ZNF398, MYCBP2, BRAF, PCNX1, ZZZ3, CRYBG3, SMAD4, STAG1, PCF11, MLH3, MYO9A, PUM1, USP24, MSH3, DYRK1A, SENP6, MIOS, MED13, KDM5A, HECTD1, PHF3, AASDH, INO80,
SMARCAD1, ZNF644, RFX3, AC096949.1, PARD3, USP47, RAB11FIP1P1, NBAS, GAPVD1, RALGAPA1, USP34, ZFX, FAM13B, TGS1, RLF, PRPF39, BRD10, LTN1, PHF14, FNIP1, LRP6, GNPDA2, ZNF484, ASH1L, ZNF460,
CLASP2, PHIP, FANCM, SLF2, RC3H2, TOP2B, TRIP11, ATL2, RAB3GAP2, CHD6, TCF20, CDC73, RBAK, TPR, CCSAP, CPAP, INTS2, ARID2, TTC21B, STRN3, PCNT, ATR, ZFYVE16, MDN1, CHD1,
TXNRD3, VWA8, SCLT1, UBR5, VPS8, PPP1R9A, ZRANB1, CEP290, TOPORS, MORC3, TTC3, CLASP1, MAN1A2, MAP2K4, DYNC1H1, MIS18BP1, LRBA, MLLT10, MKLN1, DICER1, SLK, MTF2, REV1, BOD1L1, ZNF407,
CEP350, RP11-632K20.7, AC073052.1, BTAF1, ZMYM1, CLTCL1, ICE1, UBA6, ATRX, AQR, HERC1, RBM15, TRIP12, NSD3, INVS, RLIM, ZBTB41, SLTM, SETD2, CSPP1, MED13L, TRIM23, MCM9, ARID4A, TASOR,
ZNF451, RP11-33B1.1, DENND4A, ASCC3, MOB1B, DNA2, RAD50, CDYL, DMXL2, ZMYM4, BCLAF1, HIPK3, SETX, PDS5A, MED23, CPLANE1, PPP4R2, AHCTF1, YEATS2, RP11-274B21.1, BAZ1A, SMCHD1, NUTM2E, ATAD5, ECPAS,
MATR3, CDC42BPA, WAPL, ZNF79, TLK2, PIK3CA, PALS2, KIF1B, RBM27, ZNF782, BIRC6, FEM1B, TEX10, AFF4, ARHGAP5, SMC3, PSPC1, RSBN1, SAMD8, JMY, NCKAP1, TMEM64, KAT6A, AHI1, TASOR2,
ARHGAP10, PBRM1, NIPBL, CWF19L2, TOPBP1, CCSER1, HERC2, EML5, NBPF19, TMEM245, NAA25, ZNF510, ZNF623, BRIP1, ZNF516, SBNO1, ADGRA3, MIB1, NUP133, MAP4K3, RAD54L2, ZNF286A, LARP1B, NFXL1, CEP95,
DDI2, BLTP1, ARHGEF12, BCAS3, RASA1, CEP120, ZNF280C, SLC4A7, SPAST, PMS2P3, KNL1, EXOC5, RYK, ZNF638, APPL1, ZDHHC17, EPC2, ZBTB11, ZFYVE26, ZNF124, NF1, ESYT2, NIN, KDM6A, BRWD1,
RP1-37M3.8, DIS3, OTULIN, TULP4, ZNF292, CPSF6, U2SURP, CHD2, EFCAB13, USP32, SIRT1, ZNF184, SOCS7, TUT4, TSC1, PIKFYVE, TXNDC16, ZFYVE9, N4BP2, BLTP3B, GAS2L3, RBM44, DPY19L1P2, RNF169, BLTP2,
RO60, MARCHF7, TAOK1, VPS41, VPS13A, FBXO30, JMJD1C, SP4, DIS3L, NOTCH2, TNKS, CELF1, SMG1P2, ERCC6, SPDYA, CENPC, ALKBH8, AGO1, CEP295, OSBPL8, CDK12, ZDBF2, ARAP2, PTPRG, SMAD5

Transcription factor: ZNF236 (zinc finger protein 236)
